microRNA set: toll-like receptor TLR6:TLR2 signaling pathway (GO:0038124)
Species: Homo sapiens
Database: miEAA, GO Annotations indirect mature

microRNAs (32):
hsa-miR-1245a, hsa-miR-3185, hsa-miR-130a-5p, hsa-miR-6821-3p, hsa-miR-7153-3p, hsa-miR-4755-3p, hsa-miR-154-5p, hsa-miR-105-5p, hsa-miR-6131, hsa-miR-23b-3p, hsa-miR-6848-3p, hsa-miR-335-5p, hsa-miR-95-5p, hsa-miR-501-5p, hsa-miR-378a-5p, hsa-miR-19a-3p, hsa-miR-101-5p, hsa-miR-8079, hsa-miR-6513-3p, hsa-miR-6790-3p, hsa-miR-6843-3p, hsa-miR-23c, hsa-miR-23a-5p, hsa-miR-2681-5p, hsa-miR-106b-5p,
hsa-miR-19b-3p, hsa-miR-146a-5p, hsa-miR-23a-3p, hsa-miR-3611, hsa-miR-3663-5p, hsa-miR-640, hsa-miR-143-3p
